# inner kinetochore

Organism: Xenopus tropicalis
Source: Gene Ontology annotations
Aspect: cellular component
Evidence codes: IBA biological aspect of ancestor

The region of a kinetochore closest to centromeric DNA which contains many CENP proteins organized in various subcomplexes including CENP-C, CENP-LN, CENP-HIKM, CENP-OPQUR and CENP-TWSX, but excluding the CENP-A containing heterochromatin.

Genes annotated directly (1):
- cenpi (centromere protein I): part of, IBA

Further genes annotated to more specific terms (1):
- cenpo (centromere protein O)

Identifier: GO:0000939
Synonyms: condensed chromosome inner kinetochore; condensed nuclear chromosome inner kinetochore; inner kinetochore of condensed chromosome; inner kinetochore of condensed nuclear chromosome
Parent terms: is a protein-containing complex; part of kinetochore
Child terms with annotated genes: Mis6-Sim4 complex (1)
